# RLBP1-related retinopathy

Organism: Homo sapiens
Source: GenCC gene-disease validity submissions

Genes (1):
- RLBP1 (retinaldehyde binding protein 1): definitive (autosomal recessive, ClinGen) PMID:3198595 PMID:10102298; strong (autosomal recessive, PanelApp Australia) PMID:9326942 PMID:11453974

Identifier: MONDO:0100444
